Compound: PD081195
Species: Homo sapiens
Database: Probes & Drugs

Targets (6):
- HDAC8 (histone deacetylase 8): biochemical pActivity 5.24
- HDAC10 (histone deacetylase 10): biochemical pActivity 6.05
- HDAC1 (histone deacetylase 1): biochemical pActivity 6.08
- HDAC3 (histone deacetylase 3): biochemical pActivity 7.08
- HDAC2 (histone deacetylase 2): biochemical pActivity 5.53
- HDAC6 (histone deacetylase 6): biochemical pActivity 8.4
